Organism: Homo sapiens
Source: TFLink, small- and large-scale evidence (part 2 of 2)

Targets, continued:
ZSCAN16, NKAIN1, INAVA, KBTBD6, GRAMD1A, CAPN15, ANKRD26, GLI1, CSTPP1, HSPBP1, CST3, TARS2, YBX1, EPM2AIP1, ZNF589, ARMC5, COMMD8, TFEB, NCKAP5L, HIVEP1, DIP2C, MEX3D, NAA80, KIF13A, ZNF587B,
MBD3, F2RL1, SAV1, ATXN1L, MYO10, CTNNA1, TYMS, CDK11B, CEBPG, SZRD1, GTF2B, ERCC3, GPAT3, ACSL5, BEND6, SAT1, COG5, UCHL3, ZSWIM1, EIF4G1, EIF4E, FAM91A1, MMS19, INSR, SCAND1,
ZCCHC4, ATP13A3, CHEK1, VTI1A, BPNT1, AKT1, WASHC2A, VAX2, DSTYK, NUDT4, PHLDB2, BAZ1A, BCLAF1, STX3, ANP32B, TMCC1, RARA, SRC, COX19, BATF2, DDX49, FNDC3B, NSUN4, UBE2S, NAPRT,
PXYLP1, SEH1L, NIPAL3, SRGAP1, CERS6, COPS7B, TFAM, TKT, PLPBP, RPS6KA3, GPNMB, TMEM106B, ZYG11A, ATXN7L1, PHF20, CLDN23, TM9SF3, POM121, TM4SF5, SLC11A2, VGF, NEDD4, POLR2C, RNF182, CATSPERG,
SERPINB1, ARIH2, CCT8, VEGFA, EMD, TATDN2, PLPP6, MTAP, MYO7A, FASN, WWC2, GGCX, MARCHF9, DYRK1A, USP15, CDH24, RHPN2, ALDH5A1, MTMR9, JDP2, MYO6, STXBP5L, ACY1, PTTG1, HADH,
RO60, TOR1A, CYCS, ALKBH2, MLXIPL, RGS3, FDFT1, TIGD1, SETD9, CIT, PNPLA7, LTB4R2, RRP15, MVB12B, ANXA11, STK17B, ELANE, MOV10, ID3, CDC26, SH3KBP1, H1-4, MYO9B, SLC25A40, UBAP2,
NAA25, CDC73, INO80B-WBP1, TMEM126A, DUS1L, THOC5, UBIAD1, FUT6, CDC25C, DNAJB2, SCPEP1, PMP22, ZNF775, THOC2, TMEM170A, TINAGL1, CHD8, IER3, NOL3, HSF4, ZWILCH, ZNF609, SULT2A1, ITM2B, TOX3,
PLEKHG5, CCDC25, SGSM2, SLC2A9, MRPL36, RIF1, TF, DLC1, NSUN2, TBP, BARHL1, C8orf33, GOLT1B, ACAD9, NIPSNAP1, CSNK1E, TRIM26, ZNF280C, CASTOR3P, RPL34, TRMT61A, MET, EPC1, RNF103, CRELD2,
TMC7, ARHGEF37, PROSER1, CDC23, SAXO5, FCHSD2, ZSWIM7, FUT8, SRSF9, DCAF6, MTHFR, PTPRG, RFXANK, STT3B, IGFLR1, NUDT19, SSUH2, NFKB1, TVP23B, DDX39B, AIG1, PDCD5, CRHR1, TCFL5, SCAF1,
SLC39A3, TLCD3B, FHL2, KRT18, MEIS1, ATP5MC2, TMC8, EVL, TTC33, CD80, TMTC2, HACL2, SLC2A13, CPEB4, PCDH9, NQO1, CCDC150, ZNF765, RMND5A, IL40, CISD1, GPN1, MACIR, DDIT4, KLC4,
CD68, CTBP1, CAMTA1, HOMER2, TMEM177, SRP68, CENPS-CORT, BAIAP2L2, CUL7, RPL29, MGA, EIF3K, BRF2, MYG1, ATP2B4, SPATA20, CFAP276, GATD3B, HDAC2, ARHGEF12, COX8A, ELOVL3, VWA1, CIAO3, CMSS1,
RNASEH2B, RUNX1, MTIF2, FOXJ1, TNFSF4, SPTAN1, PPP5C, LRRC27, TFG, IFNLR1, VPS35, DCTN5, SLC16A6, RANBP3, KIF22, SOX7, PFN1, KCTD18, PTPRM, TM2D3, TMEM44, SLC16A3, CDYL, LAMTOR4, MANF,
RAD17, RAB20, ATXN7L3, KHK, TM7SF3, TBC1D16, GZF1, RIDA, SERGEF, ZFAND2A, RBM8A, SPOP, HPN, DST, HPF1, RNASE11, MIGA1, LEMD1, TEN1, TTC23, FAM120B, EPM2A, ATP5F1C, TJP3, SLC41A3,
GLB1L, RMI2, CENPA, C4BPB, MRPS14, NCEH1, GLYCTK, ADRM1, CCDC102B, OSER1, IL4I1, SAP30BP, MCM7, MAFK, ADAMTS17, SH2D3C, POLR2L, EEPD1, CEP112, TXNL1, MRPS34, ARK2N, POLR2A, RWDD2B, UBE2Q1,
RBM23, TRAF1, DNTTIP1, GGA1, MRPS25, POLR1H, SAFB2, BEST1, NDUFB10, MIER2, ENKUR, KRAS, IGF2, RUBCN, DAGLB, WIPI1, PIERCE1, RPL13, TTLL11, MMS22L, NOTUM, PSMA7, TGIF2, GANC, CENPC,
MAP3K7, MAP4K5, PSMD2, ZDHHC21, NEK1, POLR2H, ETAA1, RANBP2, SMYD4, PSMA6, RGN, CTSO, IL6R, NAGPA, TUBB4B, CCAR2, CFL2, SLBP, H2BC21, GPT2, GNAI3, BBS1, LEO1, LEF1, TBC1D14,
BTAF1, CASTOR2, VIRMA, LUZP1, CHPF, ZNF267, PDP1, GPRC5B, ZNF484, SCG5, NAXE, ACOX1, IDI1, DCTD, BECN1, ABHD16A, CDCA5, ZDHHC6, PIGO, ACSL3, APOF, SOS1, LCA5L, SMIM1, PKN1,
RIGI, MGST1, APPL1, UBE2J2, ZBED6, ZDHHC18, TIRAP, KRTAP3-1, SNX31, TMT1B, TTC16, NR1H2, NENF, CLIC1, ZCRB1, AP1S1, CPEB2, USP42, SLCO2B1, FAM114A2, PYCR1, ADAM17, RPS27A, SYT14, ENSA,
YJU2, EHD4, SIRAL1, TUT1, RPL6, CFAP54, CCDC83, MRPS17, CCDC43, FBXW9, SVIL, TM7SF2, STN1, TBC1D31, FYN, VTI1B, FGA, ZNF133, KATNA1, RFX7, PRKAR1A, PPFIBP2, BCL6B, PHLPP2, YWHAH,
CARINH, TOP3B, ZNF16, GGH, ATXN2L, MGAT1, GTF3C4, CTXN2, TMBIM1, AKIP1, CPNE3, CDCA4, SENP6, SOCS2, TECPR1, PPP2R2A, FAM107B, ZBTB5, ZNF445, KALRN, MAP1S, SUMF2, IGDCC3, RAD9B, MSL1,
PIP4K2C, RNF141, MTHFD2, SFT2D2, ALCAM, HMGXB3, ARFGAP3, ZNRF3, LMBR1, API5, PDCD7, ZMAT2, GSPT1, AK6, SSB, ZNF200, SFT2D1, CCDC159, ZNF48, BCDIN3D, DAAM1, LCN8, B4GALT7, TGFB1, GALE,
ZC3H14, RETREG2, ZNF839, SDHD, ZNF169, MRPL2, DENND2B, PPP6C, ZFYVE27, COG2, INTS4, THRAP3, PIWIL2, MAP3K6, PMPCB, DHX8, ZFP1, ZNF628, CSNK1G2, GLMP, ATAD2B, COA6, B4GALNT1, CPLANE2, PKD2,
CRTC2, NKIRAS1, MT2A, ZNF786, PSMA3, ALKBH1, TRIM28, TIMM23B, RSL24D1, C2orf68, PON2, ERLEC1, ARMC1, FZD9, ZNF598, USP30, KDM3B, STAU1, ELF3, ADHFE1, PPM1K, LSM7, UEVLD, CENPU, PROZ,
ZNF780A, LRRC40, TMEM62, MAD2L2, ATAD2, RAB14, SLC16A13, DDX55, TET1, DUS4L, DNAJC25-GNG10, NOP2, SRSF7, TAB1, AP2B1, PNPLA8, TBCEL, TMEM9B, SEMA4G, CNKSR3, ADGRA3, IFT88, SRA1, NBPF9, METTL21A,
IFIH1, IL6ST, TMEM245, PDPR, USP1, CADM1, MRPS33, PGBD3, RAB42, TSSC4, CBLN3, GGA3, ENO3, POLR2J, FOXRED2, ZFP30, ACAT1, DZANK1, FLOT2, TTC19, UQCC2, INTS6, SUPT5H, TOMM7, GPATCH3,
TBL1X, CEP57L1, NOL10, NOL4L, FAM86B2, MTRF1, TAF1C, TIMM22, SCFD1, RFFL, ZDHHC3, KLHL5, DRAM2, ESF1, CDH23, NEURL2, POLE, FAM241A, NUTF2, TOR4A, PIGBOS1, ZBTB4, MAN1B1, ZCCHC7, MBL2,
TTYH1, NME2, EXOG, ARPP19, HID1, AFMID, NEMP2, TMEM234, NUP205, PPP4R2, CDPF1, TRMT1L, COPZ1, PARL, C1QBP, KRT8, HNF4A, TBC1D13, C17orf75, SOS2, TUBGCP3, ATP7B, HAGH, ARL2BP, XRN1,
SMAD5, ADGRB3, APOA2, DYM, SETD3, ZNF519, NUP37, STK40, SSTR5, USP8, MLLT6, ZNF670-ZNF695, NSMCE3, EEF2K, CIMIP2C, MAT1A, AGMAT, CRIP1, ALKBH3, FTL, SOCS6, NIPSNAP2, FBXW4, USP21, THOC3,
NOXA1, DNM1, SRP72, MAPK6, SRRM1, PET117, CDKN2C, MARF1, ZNF501, FEM1C, ACOT8, PAXBP1, PELP1, R3HCC1L, EML2, ZC3H7B, RGS4, RPS3A, RNF34, BZW2, FUT4, ADPGK, HNF4G, ZNF420, EOGT,
ATP5MC3, SARAF, LONP1, EBPL, FAM78A, LSM11, C14orf93, OTUD7B, SFXN3, TXNDC9, EEF1D, ASCC3, ACBD7, TGFBR3, ISG20, ADO, RIOK1, ACTN4, CEP295, ANO3, SLC51B, RSRP1, COX16, C5orf63, TTC4,
CLCN3, NSRP1, RER1, MRPL57, SSU72, FZD4, ERF, MEAF6, TSN, IZUMO4, PSMD7, SERINC4, SF3A3, SF3B6, SHB, THAP1, GOSR1, KIF5B, AMOTL2, SLC6A6, ELMO2, MYCBP2, TDP2, GPAA1, UBA1,
RPS17, NPLOC4, SPRY4, HIP1, MRPL13, DPCD, PLEC, ZNF646, ZNF337, PLCXD1, POLD2, SLC12A1, RAD50, ISG20L2, FAM86B1, SOD2, NUFIP1, POP1, CMTR2, SH3TC1, NUP155, ANXA7, IER3IP1, COPE, SIX5,
PIGC, LMNTD2, SUGP2, SLC38A12, TRIM24, PLA2G4D, LBHD1, VWA8, MSANTD2, DNAJC27, NEK4, KDM4C, NDUFB9, MXD4, ANKRD50, MAPDA, IL1RN, PIKFYVE, MTA1, ZNF184, ETFRF1, NUDT16L1, RHOT2, SHLD2, HMGN4,
SLC17A9, EEA1, TMEM250, TMEM35B, NCOA7, NXT2, ZNF621, PIGV, UBXN2A, ITPR1, GGT7, PNN, PMEL, FGD4, SOX5, POU2F1, PSMC4, PALB2, MYBL2, UBE2D4, PLK1, PNP, TTC13, TEX9, TNNT1,
TOPORS, ZDHHC1, THUMPD1, PUS10, LSM2, KDM3A, SESTD1, CEMP1, DNAJC16, MIR1915HG, CCNJL, JMJD4, UBASH3B, CLIC4, ZNF701, BACH1, ERCC6L2, ARRDC1, SPRING, PEX3, RBAK, GSN, ELAPOR1, BIRC3, ZSCAN29,
LSG1, DYRK3, SLC35A4, APC, PIM1, SEC22A, PPP4R3B, LUC7L3, SNF8, RASIP1, RPL30, SYT8, AIDA, KMT5B, PGBD4, ARPC4-TTLL3, AGBL5, TADA3, SNRPA1, XPNPEP1, VPS26A, EFHD1, BAZ2A, BAD, KIF9,
SPAG4, ZNF138, MBD1, EBNA1BP2, SLC35G1, TTLL1, GBX2, FERMT2, RNASE4, SHCBP1, PHYH, CNTROB, ARHGAP4, ZNF529, TOB1, CC2D1B, TMEM14C, LSM4, ABHD14B, KIAA0232, COMMD5, CDC40, LOC102724560, ZBTB33, IL17RB,
PTER, HMGA2, PIGU, ZNF398, SPIN3, HILPDA, PDE4D, IFFO1, THAP10, ADCY9, NLRP1, CAPRIN1, LTAP1, PRODH2, MST1, LMO4, BCKDHB, HSBP1, DMKN, POLM, TMEM179B, SNX8, ERAP1, CCN2, PSMD9,
ICE1, EIF1B, MRM2, NUDT16, DDX41, ATP5PD, GTF2H3, SERPIND1, SNAP47, ABCB10, CARMIL2, TXNDC11, SORBS1, BCO2, TRABD2A, DCBLD2, ZZEF1, THADA, MCOLN1, GBA1, NBEAL2, WEE1, APOBEC3F, SPAST, SUN2,
SCAF4, CCNH, PTPRH, KLHL21, SLC35B1, TAB2, UBE3C, DOK4, TOM1, OMG, ZNF546, ARFIP1, ZBTB25, CDC37, MTMR4, ZNF41, TOMM5, COXFA4L3, RAD23B, GPAT4, HK2, RPA2, DDX31, BAIAP2, SPHK1,
MIS18BP1, KPTN, GEMIN4, ZBTB41, MTERF1, MEF2B, PSMB1, RBM18, ZNF461, PARK7, TMEM68, EPN1, AFG3L2, SUPT4H1, MYD88, NFATC2, DENND6B, SDE2, AP1G2, PDIA4, SCO1, TPCN2, NDUFS6, IKZF3, KLB,
GNPDA1, MOB4, CREBL2, ARPC3, ZNF707, GPHRB, TENT2, FNIP2, ZSCAN12, SFXN4, INHBE, DHRS2, ASPSCR1, CCDC82, DNAJC3, ZSWIM4, C1GALT1C1L, TNS3, UNK, NUB1, ZFAND5, ETS2, KDSR, TAGLN2, PPIP5K2,
MAP2K3, SLC24A1, AXIN2, FBXL18, GTF2E2, INTS13, PSMC3, SPRED1, MAFG, GSDMD, LIMK2, ZNF354A, MIMS1, NONO, EMC3, METTL2B, NASP, SLC35D1, IFI6, CHCT1, GATA2, TIMP2, HEXIM1, ZBTB22, SSBP1,
PPFIA3, SQSTM1, MFF, CUL4A, ATP6V1H, CLUH, COA3, LDB1, ANAPC15, SAR1B, EME2, MEMO1, ZBTB34, DPH5, SNX17, TMEM41A, CCT7, HPS6, IST1, CASP8, SMOX, PLXND1, ZNF28, RTEL1, OSGIN1,
ZNF579, VIP, NFYC, SAMD4B, ILF3, ACVR1, NAA50, PEX5L, LTBP3, SUPT20H, SMARCA4, TSACC, TMBIM4, NFKB2, ZNF37A, FNDC3A, PPP2R5C, HNRNPUL2-BSCL2, THAP4, SUDS3, BAZ1B, DLST, LAMTOR1, GINS2, PAQR9,
PRCD, SULF2, NR2F6, FRAT2, SRP19, ALG5, EXOSC2, SESN1, SLC25A13, ING5, ADRA1D, TRIM67, GPR35, RALGDS, RPL3, SLC38A9, NDUFA12, MED19, KLHL42, RFC5, STMP1, ODAD4, LRRC71, PIGM, COPRS,
F2, BUD31, LACTB2, CLN6, RGMB, PIGL, POMP, RABEPK, BFSP1, PSAP, PDZD9, SERINC5, CKLF-CMTM1, ATP6V1B2, TDRP, UGP2, MRPS6, SLC39A13, WDR45B, ORMDL3, YIF1B, RASSF7, APOL2, POLH, MTF2,
MTHFD2L, PPL, DLG4, SOX6, KPNA4, EPS8, CTU2, DYNC1H1, PURA, TZMP1, PDHB, CPB2, IER5, ERCC6, NACA, AAAS, DTX4, CARMIL1, PARP16, HEXA, ARHGEF25, HAUS8, CD247, NRIP1, AKAP19,
HARS2, ZIM2, RAB43, CRIPAK, GYG1, ATN1, TOR1AIP2, ALS2, KHDC4, ZFAND1, NEUROD4, CHRNB1, SEC14L5, ESYT3, DNAJC19, SPTLC1, TNPO2, MORC2, PYCR2, SPRYD7, USP47, HPS4, LOXL4, ADCK2, SLC37A2,
EP400P1, DNAJA2, MTRES1, DOP1B, DIP2C-AS1, UQCR10, HYPK, MSH5, SFXN5, RFLNA, ZNF148, ABRAXAS2, ELAVL1, PALM, FLT3LG, RPL4, NOX5, GXYLT2, SOCS3, AMER3, SLC19A2, MLX, COX4I1, NLRC4, TPGS1,
APH1B, ST6GALNAC6, PAH, SNTG1, CCDC192, ANKRD40, CSPP1, RAB33B, PXDC1, PRPF3, PVR, TIGD4, PRNP, STUM, RIPK1, OGFOD3, UTP3, TRAPPC9, PPP4C, PHB1, PIP4K2B, VDAC1, NCBP2AS2, DLL1, MID1IP1,
GPS2, ARB2A, NECTIN2, NDUFA10, TRIB3, C12orf76, FDXR, KLF10, PBK, ITIH1, TMEM101, PAFAH1B2, COPS2, ZSCAN30, TIMM23, FBXW5, MAPK14, GXYLT1, TSEN54, IMPA2, ORMDL2, PINK1, CORO7-PAM16, PAIP1, RBP4,
MON2, DOCK7, DLG3, TSC22D1, FMR1, EIF4G2, GRIA2, SAYSD1, SMC2, CARTPT, RPL36A, RRM2B, TMEM14A, MFSD6, CYP39A1, SAXO4, NEK3, CCT4, DIS3L, RABGGTB, RAB11A, ZNF556, CLUL1, RAB3C, TMEM135,
DUSP9, COG8, USF2, CYP2D6, PTPN9, WDR36, RNF220, TRMU, PIM3, EFL1, FCHO2, PTPRS, UBE4B, INCENP, RNASEH2C, UBE2D2, CDK4, REPIN1, NELFA, UBAC2, NAAA, ADAR, METTL2A, UBR1, KLHL18,
SLC25A5, ZNF615, TRIM50, SLC35A3, CFAP206, ZNF549, ZBED11, TDRD3, DNAJB4, GSTCD, QTMAN, TOP6BL, RNGTT, BNIP3, DNAI1, CMTM3, CYGB, JRKL, ACAP1, NDUFB6, ZNF202, HERPUD2, RPS8, IFTAP, CNIH2,
TENT5A, MTARC2, RPL10A, TMEM179, ZNF23, TIMM21, PHLPP1, PEG10, CEACAM1, IQGAP1, UBA3, TNFAIP2, PANX1, HHEX, N4BP1, TNRC6B, RPL32, ID1, HNRNPUL2, RGS9, UGGT1, MCRIP2, PHLDB1, NFE2L2, EPHX2,
BICRA, RBM17, ADAP1, GABRE, FYCO1, CPE, DNAH14, CUL3, APOBEC3G, ZMYND11, CTH, ARL4D, TEX264, CATSPERD, ENPP3, ANKS4B, VAMP4, STK4, LY6G5C, TBC1D19, PDS5A, ABCF1, ILK, LPCAT1, HYAL3,
PFKL, CCT5, FAM229B, PRICKLE3, PLXNA2, ALB, SMARCA1, DISC1, COPS6, ATG7, LOC102724594, EXOC2, ADM2, PHF7, KLHL7, SLC28A1, PER1, HOXC9, FOXO3, USP32, LTO1, ZBTB24, MEN1, TMEM242, ELL,
MTSS2, ZC3HC1, ENC1, NRSN2, MED21, DGCR8, HNRNPL, TUBE1, TLL2, MAP4K1, PDK4, IFT46, UTP25, ATP5MF, ECE2, ZNF8, ARHGAP21, PTPN21, TIPIN, AKR1A1, PPM1M, PPP1R12B, KIAA1191, NES, BCL6,
CCDC157, NABP1, PLCXD2, DNER, NBPF15, DUSP16, ZBBX, ASF1B, MITD1, CPT2, KLHDC8B, NR1D1, ACADVL, AHDC1, DRD3, HM13, PIWIL4, TSFM, SDR39U1, FANK1, FAM117B, VPS37D, ECH1, EPS15, NOC4L,
ACTR3, HS3ST3B1, KIFAP3, NDUFB2, GAN, NAALAD2, ENGASE, PPP5D1P, BRIP1, TACO1, ZNF721, KBTBD4, NLRC5, RAB9A, PSMD6, TECR, SLC37A3, SCLY, IRF2BP2, MYH9, TXN, ITGA2B, SBDS, PTGES2, ZNF341,
STIM2, CCDC175, SUMO1, TTC38, PLPPR1, NOS1AP, PCK1, HLF, WDFY2, KHDRBS3, FAM135B, BCAS1, ZNF778, BOLA3, NOM1, PTP4A1, RHBDF1, MPC1, PDXDC1, AP3S2, OPRM1, DGAT2, BPHL, ARPC2, TIMM8B,
ZNF843, ACLY, CARS2, TBCC, CEP19, C18orf32, FMNL2, USP9X, TIGD2, DTNB, HJV, FAM237A, MBTPS2, AKTIP, PEBP1, RNF19A, ATF5, SMIM30, COL27A1, ARFIP2, RABGGTA, MOB3A, RCN2, PDE6D, RTL10,
FAM120C, SLC3A2, NIPBL, IFT140, CBR1, KCTD14, POLD1, BAMBI, PPID, NDUFS2, VAC14, RAB31, GORASP2, CRYM, SEMA3B, CAND1, ARIH2OS, MISFA, MRPL4, ZNF543, EMILIN2, SLC6A12, PCCA, PIK3R1, HHATL,
DHX32, FXN, ANKRD17, USP54, NLRP12, POLG, FDXACB1, SELENOK, NANOS1, GATC, DDX56, BRSK2, GABARAPL1, ARHGEF1, DNAL1, KANK1, C2orf72, EFNA1, GPR6, TAF13, MAN2C1, SEC22B, CHAF1B, PPP1R2, CTNNBL1,
C16orf46, TSGA10, TTC12, HSDL2, NT5M, DGAT1, AP4M1, RNF38, LTN1, PRDX4, CYP1A1, NOL9, RTCB, CD8A, DOCK6, WWTR1, CIB4, COIL, BTG3, ITPRIPL2, CCNE2, CDAN1, TAF7, AGFG1, GRK4,
FAM168B, ZNF248, USP43, SLC17A6, PGM3, ZBTB18, C10orf143, BCL2L11, DDX3Y, DVL3, UBE2O, CYTH1, CITED2, CDCP2, ATP1B1, YWHAG, LRCH3, TRIP11, IGF2R, AGBL2, PTPN14, LIPA, MSH6, RPS27, ARF6,
SHTN1, EPOR, LRAT, ZNF654, IL1R1, FAM3B, SMARCE1, SRCAP, ZDHHC11, MLYCD, TTC3, HIRA, LNPK, SBF2, NUBP1, TMEM70, TXLNG, PSIP1, MLF1, GPHRA, MBD5, GSR, POU2F2, NLE1, DOK6,
FAAH, SELENOM, DDX39A, NUP188, SLC25A35, UNC50, IKZF4, GPHN, CBLL1, PSME4, ZNF221, DENND4A, AGPAT3, GPR160, RXRB, HNRNPF, P2RX6, HDAC11, MRPL3, ZNF878, TNFRSF10C, NAP1L1, PCTP, DCXR, POGLUT3,
CHD9, CCND3, FKBP2, SPATA13, ARHGAP1, POM121C, SDC1, NKD1, ZNF30, SRBD1, TRIM46, GOLGA4, DNTTIP2, GNB1, NUP50, TTC9C, ISCA2, COA5, EP300, PDCL3, DRC2, LRRC37A3, EGLN3, ERI2, RPP14,
PDCD6, KIAA0319L, RUFY2, SAMD3, MGAT2, GCLM, LTBP2, SLC35D4, BMERB1, NCK1, EIF4E2, HSPB9, HSD17B11, SDAD1, EXOSC8, TAF5L, ACTMAP, SLC22A31, ACOT13, OTOP2, FSD1L, CORO7, ANLN, AMPD2, TRNP1,
KMT5A, AQR, ZER1, NFIX, PFDN2, ASXL2, SYTL1, HSPA4L, C5orf34, TASOR2, DTWD1, HDAC1, TSSK6, ATF3, SMAD6, NUFIP2, ITGB3BP, ZNF875, ZC3H11A, AIFM2, KATNBL1, RCL1, HAUS4, SAR1A, ZNF687,
FAM111B, PAPOLA, ACSF2, IL10RB, SLF2, AMMECR1L, SYN1, NGEF, NPEPPS, NAA15, TAF9, ST20, CDK9, PHKA2, ZBTB49, MBLAC2, PIK3CB, FBXW8, TMCO6, RPSA, DEK, WDR37, DHRS7, UBL5, COX10,
RBBP9, NINJ1, C1S, REXO5, ZNF622, SLC2A10, ABCA5, HSPE1-MOB4, KCNB1, SNRPN, ROCK1, UBE3D, ZNF345, TMEM14B, HP, MAP3K13, GTF2F2, LYRM1, ARF5, FAM8A1, FGFR1OP2, TRIP4, UBTF, FAM171A2, ADNP,
RDX, ZYG11B, DEDD2, SCP2, HOXA4, VAMP1, SIAH1, COX7A2, COPB1, AGA, ATP6V1A, PDGFB, TM9SF2, ABR, IQCN, G6PD, TOR1AIP1, RP9, GAPDH, TCF12, ANG, SOCS1, ROBO1, PIK3IP1, NOCT,
ANKFY1, SVIP, HPD, IFT56, TRA2B, ARHGEF17, ASB1, PLEKHM3, SMIM14, SMURF2, PUS3, LGR5, F7, HSPA4, RTTN, CHRNA4, PRKAB1, TMEM37, SYMPK, YY1, ERRFI1, KLC1, CRK, BTBD7, ALG8,
PTP4A2, NHSL1, HMMR, GATA4, SMAP2, PXMP2, TRIP10, SLC5A2, KAT8, RPS20, IL13RA1, UHRF2, PRSS27, RPL36A-HNRNPH2, TRAF2, MYO5C, NCOR1, RBM4B, OGT, ALYREF, FCAMR, CALB1, FASTK, SLC38A2, SPOUT1,
GABBR2, SORL1, ATIC, POLR3C, EXOSC9, HMGN3, NUDT3, STOML1, COX5A, C15orf40, CAMK2N1, MCTS1, MARCHF6, VPS33A, ZNF790, UBE2V1, HIVEP2, EHHADH, CACNA2D4, PPP1CB, ARID5A, ADAM29, ZBTB1, ITGB5, CENPB,
TNFRSF10D, ZNF7, PSCA, OSCP1, AKAP8, ZFHX3, EIF4H, SRFBP1, TMED2, MED24, TCP1, LINS1, EIF4A1, SMPD2, LANCL1, RPL13A, ATP11A, TCEA2, FSAF1, KCTD2, CLU, TNFRSF12A, MSI2, PPARD, SEC62,
CUX1, MGAT4B, UBXN2B, HIBCH, TMEM181, ESCO1, ANKRD31, CDIP1, PIMREG, GGA2, CYB5B, DHX29, ECPAS, CLN5, HTR1A, PAFAH1B3, DRC8, TPRN, RNF14, PUM2, WDR24, RBSN, DDX1, CPN2, TBX10,
AKAP10, ENKD1, LPIN1, MICAL2, RPUSD4, RLIG1, SPATA6L, RPP40, POLR1F, SHMT1, ABHD17A, LPCAT3, ZNF862, NIT1, APBB2, SCAND3, SPRED2, ECHDC2, ALG11, B3GALNT2, SEC31A, RACK1, ATF7IP2, RDH11, GPR21,
JKAMP, ZFYVE21, ETV2, SLC35E2B, PACRGL, CXCL12, RPL36, EPB41L5, TSPAN9, CEP290, LMO7, ZFYVE16, RGS9BP, CCZ1, CGRRF1, MXRA8, TRAM1, SCML2, FST, POM121L2, ZC3H13, NR2C2, RANBP6, SRD5A1, MAPK8IP2,
MRPL1, CNTNAP1, FAM169A, CCDC22, DDC, TXNIP, TMEM263, NAPA, NEMF, MLEC, HOOK2, EZR, MRPL34, PIP4P2, CES2, C1orf50, SYS1, CAPG, REXO1, TRAPPC6B, ADRA1A, TULP4, ZNF19, DNAAF9, PIGG,
UBE2Z, SPMIP6, SELENOF, GGNBP2, MAT2A, RPS6KB1, MELK, TOB2, ADPRM, UCP2, NUP133, CD58, KIAA0513, RHOA, HNRNPA1, SP3, MIMS2, FARP2, ACSL4, MFAP1, TUBA1B, RFC3, CDC25A, CALD1, STK10,
N4BP2L1, CPNE8, STX2, SLC25A15, HEATR5A, ANKRD27, RWDD1, ALAS1, LARS2, LANCL2, CAAP1, CPLX2, SLC35D2, YPEL2, HES1, RING1, PPHLN1, AFF4, TMEM51, KCTD19, RABIF, RBBP6, DCLRE1C, DDX19B, RAB2B,
LURAP1L, LGALS8, WASHC4, PARN, H2BC17, LRRC8D, PDE5A, METAP1, MRPS16, NAGA, UQCRH, SOD1, KIAA1586, FBXW7, PRDX3, SERPINH1, NOA1, QKI, TAFA2, SPC24, TGFBR2, ABCD1, AMDHD1, PIK3C3, SHH,
TOR3A, LHX3, TMBIM6, FAM187A, EIF2AK4, FOXJ3, LFNG, ARHGDIA, RTEL1-TNFRSF6B, ADD3, CRKL, IQSEC1, FTSJ3, NHP2, SUCLG2, USP19, USP28, PPWD1, NMBR, MED31, CYB561D2, HS2ST1, NDUFC2-KCTD14, MED1, NRAS,
MTTP, DNPH1, PNMT, STK38L, VPS13D, S100A4, DIDO1, IFNGR1, NBPF11, TEX14, TSR1, TEX2, WASF1, BHLHE40, COL16A1, TMEM256, SLC44A3, TNFRSF14, NFS1, ANKRD9, TMEM134, ANKS3, RPS19, ADARB1, NUP43,
ASGR1, NAGK, CDC42EP2, STX4, NANS, FITM1, PPA2, ORAI3, NKTR, AMMECR1, AP3B1, GET1, SLC43A2, PPP1R3C, ATG14, MTERF3, RNF144B, SNX13, MYO1B, TOMM6, RMDN1, NEDD4L, ZNF599, MLF2, PRDM8,
NOC2L, RCC1, SLC25A23, KARS1, ACOT7, RESP18, SNX18, OXA1L, ZNF554, GLYR1, BIN1, MIIP, STXBP2, TFPT, CPPED1, ACAD11, RPL12, SMG8, HMOX2, C17orf100, NBPF3, PTPA, CASZ1, NXN, DNAJB6,
ATPAF1, VSNL1, TAX1BP1, DPH2, COQ5, RMND5B, THBS4, GREB1, CALM2, UMPS, ANKRD36, WDFY1, ARL5A, TKFC, EFCAB13, CDC42SE2, INTS2, GLS2, BTK, BOD1L1, KLF11, ZNF426, PTGES3L, TOP1, AP3B2,
GLRX3, MIF4GD, SACK1G, ZNF277, MRPL39, ZZZ3, ISOC1, EXOSC3, BLOC1S2, COX18, SGK1, SENP1, FGL1, LUC7L, DNLZ, SKI, CDC14B, ZNF134, RABGAP1, CCDC38, PPM1H, LIM2, HTD2, EHMT2, ZNF816,
CDK1, LAMP1, BOD1, LHPP, HLTF, MBTPS1, PSMG2, TFF1, POLN, SCRIB, VPS37C, DOHH, BBOF1, METAP1D, BUD13, TUBB3, GSE1, COL9A2, APOC3, ZNF490, SLC2A3, TPD52L2, SERPINA10, ID2, NUCLEOLIN,
CZIB, ROGDI, FMO5, TRAF6, NRP1, SRP9, PRSS12, C4orf36, CMTM4, NKAP, FKBPL, PPP2R1B, SOX18, RAF1, OTUD4, TMEM161A, PEDS1, KLF6, RPS16, GRPEL2, VWA7, MAP3K5, NSG2, BICD1, ORC5,
LZIC, CFL1, ZFP90, TXLNA, ARHGAP22, CSDE1, FRS2, PSMG4, G6PC3, LRRC75B, EAF2, SIRAL2, PPP3CB, ADPRS, VWA5B2, CLEC16A, NUDT6, TMEM147, SGCE, PFKM, DHX40, VASN, AP4E1, RAB37, SLC20A2,
CNP, ASTE1, CGB2, ETNK1, FBXO5, PRPF18, TPT1, TMEM63B, NHLRC3, NPDC1, HSP90AB1, ACSM5, DPY19L1, CHD1L, SPRYD4, IPO4, ADCY6, OSBP, MAN2A1, DPY19L3, SEZ6, SPCS2, PRDX1, HMGA1, C6orf52,
ZNF569, LRRC47, MFSD8, HEATR1, RPL9, DEPP1, POMZP3, SLC25A32, DRAM1, CEP152, CTDSP1, CENPE, FBXO45, ZNF827, SNRPD1, IRF2BPL, APBB1, WRN, STK11IP, FKBP4, MRPL15, MAN1A2, CERS4, ARPC5, ISL2,
GADD45B, DFFA, RND3, CDC42EP1, LRRIQ3, SIGMAR1, PGK1, RWDD2A, MRPL58, EIF3E, TXNRD2, TTC39C, SERP1, H1-10, BRME1, NPTN, ATG4B, ZFP62, WARS1, GCNT2, PCLAF, MINDY3, PCGF2, CASP9, PSTK,
EXD3, NXPH1, NAA16, PRKD3, HDGF, CPT1B, PAQR8, SPC25, NFXL1, TCIRG1, PPP1R21, ESRRA, KMT2C, DNAJA1, PRDM4, FBXO27, DLX1, SOWAHC, TIMM17A, KANTR, PRIM1, MTO1, SLC7A11, SEC23IP, ACACA,
ZNF26, NUDT4B, UBA5, ZNF518A, MLLT3, ZNF563, BCAR1, NGRN, ZFC3H1, CCDC97, PDCD10, RECQL5, LDHA, ZNF106, JUNB, ZCCHC2, TMEM165, PDXK, MBTD1, PLEKHG2, FTSJ1, DNAJB1, ERO1A, VPS26B, LYPLA2,
COMT, NUMA1, SLC12A5, GRIFIN, CCDC92, RUFY4, SPATA4, SYBU, ADAT2, SNRNP200, COMMD9, AQP7, GALNT10, EGR1, DNAAF19, KIF16B, MMP15, C2CD5, WDR6, SLC25A28, PROSER3, LAPTM4B, PIP4P1, HNRNPLL, DNMT3A,
ARSB, BORCS7-ASMT, TUT4, ZNF112, PKMYT1, ELOA, SMPD3, CDCA7, RPS10, WTAP, RAN, FOXRED1, IFI35, NR1D2, NAE1, RXFP4, SELENBP1, ATR, KAT6A, CDK13, CHRNB2, ATRIP, IGHMBP2, RFK, PFKFB4,
TGFBI, TSPAN3, PTPRN, AP5B1, SARDH, ZNF76, FABP3, MASP1, HEY2, IL15RA, PSMA5, FAM177A1, SELENOH, MCPH1, PPP1R15A, TARDBP, TTC17, CREM, ICE2, PUS1, CCNDBP1, NCDN, PYGO2, UNG, PPM1N,
INTS14, MRPL10, AK2, BCL7B, ARFGEF3, NPC2, PNISR, EIF2B3, AKR7A2, CCNI, CHFR, HSPA1B, USP38, MIEN1, DDI2, RAPH1, MAST1, LIN52, MTDH, TPP2, SF3A2, MRPS10, MAGOHB, LARGE1, B3GNT2,
AFG2A, DNAJC30, UBE2A, DHRS12, ARG1, STC2, CUL9, CNOT10, CCDC12, PPP1R35, LIN54, DUSP1, PLXDC1, SPTBN1, PLCG2, ZFTRAF1, DENND4B, GOLGA1, ALKBH6, OLFM1, MRPS31, HTT, ZNF333, MLH1, FN3K,
ART4, TSPYL2, KIDINS220, RNF168, MRPL28, TIMM50, IFI30, METTL8, FGFR4, TEAD4, TIMM13, XRN2, DNM2, DENND10, ESYT1, MED25, PRICKLE4, BAG2, STUB1, CCZ1B, MYL12A, CFLAR, KIZ, STAT1, TATDN3,
IER2, LRP11, TMEM184A, MAFF, NGFR, TSC22D2, FZD5, LEFTY1, SRCIN1, LSM5, C19orf73, LDLRAD4, PPRC1, PRPF6, C12orf60, GCA, MNT, PRKAB2, PRTG, TAF5, TYK2, EXOC7, DCAF5, SLC7A6, MRFAP1,
REX1BD, UAP1, MAP4K4, EXTL1, RNF115, RPL17, MED15, SERPINB6, GINM1, GCC2, PTPN4, SRARP, SLC38A1, NFKBIA, OAF, EIF2S1, MASTL, GMNN, CLPP, APLP2, DIP2A, XTBD1, ZNF570, NKAIN4, TUBG2,
EMC7, NXPE3, TEAD1, ITIH3, MRPL40, ANXA2, LIMS1, PROCA1, ACP1, ZNF708, TNKS2, COQ8B, GTF3C6, GLI2, PDE3B, GPALPP1, PNRC1, TRAPPC8, BCKDK, TERF2, FAT1, CKS2, TYW3, GNPNAT1, CSNK1D,
VSTM2A, CST9, COMTD1, SPRY2, LSM6, GCC1, GFOD2, ZMAT3, CLTA, RIC8A, HYCC2, SAAL1, ANP32E, DDX18, NUDT1, ABCC1, DAPK3, DIXDC1, YBEY, IFT38, TPI1, CDK5RAP1, FBXL20, THAP2, SMG9,
MARCHF4, SH3BP4, GADD45GIP1, SPPL2B, COMMD7, ZNF410, TRNAU1AP, VMA21, ZNF703, TNRC6A, SLC13A5, LYZ, ZDHHC4, ANAPC5, APOH, SLC35C1, BCCIP, CHCHD7, MYO1A, PLEKHA8, ARPC4, CNPY4, MSL2, CARD10, CDC5L,
NIPA2, GUCY1A2, RPH3A, PDIA3, TOMM70, GTPBP8, THEM4, CPS1, UBE3B, G2E3, UNC80, AP3M1, MRM1, C5orf24, COPS8, POLR2E, WBP4, CWC25, FNTA, NRF1, CTCF, EHBP1, TPK1, PLSCR4, FBLN1,
RFC1, PRKCZ, FOXP1, ZNRF2, H4C1, NOL6, CEP131, ASAH2B, COMMD3-BMI1, CORO6, RAB18, RMDN3, KLHDC10, P3H1, ARRB1, MVD, PPP6R1, UNC93B1, DHX30, GTF2A2, GNL2, BCL2L12, SORBS3, SS18L1, CCDC88B,
PRKCA, ERCC5, NEU4, SLC7A6OS, RBM45, DUSP10, PELI1, BEND3, MTREX, ZNF212, HSPD1, OXSR1, RLF, CHMP3, MPDU1, TUT7, ELF1, CCDC6, PSMD14, RBM34, ADIPOR1, BMP2K, PPM1G, TRIM11, SORBS2,
ZRANB2, BLOC1S6, CBFA2T2, DIP2B, ZFP36L1, RHOJ, FADS1, SELENOT, CEP78, FANCI, PPIB, MAD1L1, TFPI, MRPL44, NXF1, VTN, GUSB, ACVR2A, NREP, EEF2KMT, CNOT7, RAI14, RBM22, PPP1R14B, ADIPOR2,
TECPR2, CYP8B1, GLDC, CFAP43, AEN, DEPDC5, AQP10, FOS, WNT2B, SNX30, ISOC2, PTRH2, FAF1, TALDO1, ZSWIM3, HERC3, NUP62, BORCS8, NOP16, R3HDM2, GPR19, IFIT5, UBA2, WDR59, SIK2,
SNRNP25, STARD4, CPLX3, SH2B1, MPZL1, CYRIB, IGFBP3, VARS1, ANKRD34A, WDR7, KLHDC4, RUSF1, GCHFR, SRRT, ST6GAL1, TRAFD1, ZNF528, RMP64, RPL36AL, FBXO15, FNTB, HSD17B6, NCBP3, KCNK12, TMEM91,
ABRAXAS1, ACTB, SRSF5, ARPC1A, TMX3, GMPS, CPD, NDUFV2, HDAC3, HMGCL, DFFB, FLNB, RPIA, RHOT1, NECAP2, TRIM27, GPBP1L1, BTG2, STAG1, SCAMP1, CHD6, RNF207, ROBO3, FUT5, ZNF638,
TMEM203, ZNHIT3, PWP1, ORC3, DDX47, PER2, CHD4, GGT1, MDH2, NPIPB2, FBXW2, CNOT11, PRR5-ARHGAP8, PSMD12, BBS12, RRN3, PDF, CMTM8, TMEM248, CRIM1, STRN, RIN1, SPRY1, EDEM2, KLHL12,
TMEM43, KCNQ2, NBPF12, CASKIN2, MAFB, SKP1, CFAP96, STARD13, APMAP, WDR83OS, CDNF, TSPAN1, BBLN, GON7, ZNF140, CCDC125, CLSTN1, VPS37A, CDC6, MAP3K14, CCDC122, HOXD1, AP1M1

Transcription factor: ZNF792 (zinc finger protein 792)
